Disease: Fowler vasculopathy
Species: Homo sapiens
Database: Orphanet rare diseases and associated genes
Description: A rare, genetic neurological disorder characterized by hydranencephaly, distinctive glomeruloid vasculopathy in the central nervous system and retina, polyhydramnios and fetal akinesia with arthrogryposis. The disorder is usually prenatally lethal. In rare reported cases that survived beyond infancy, severe intellectual and neurologic disability with seizures, microcephaly and absence of functional movements were reported.
Identifier: ORPHA:221126
Parent terms: is a Other syndrome with a central nervous system malformation as a major feature; is a Genetic syndrome with a central nervous system malformation as a major feature

Associated genes (1):
- FLVCR2 (FLVCR choline and putative heme transporter 2): disease-causing germline mutation(s), PMID:20206334
